Organism: Homo sapiens
Source: Enrichr library ARCHS4 TFs Coexp
Set type: genes whose expression correlates most with the named gene across public RNA-seq samples
Resource: http://amp.pharm.mssm.edu/archs4

Genes (299):
AC000041.8, AC004129.9, AC008914.1, AC011753.6, AC012501.3, AC012671.2, AC013429.4, AC017078.1, AC019084.7, AC079767.3, AC079922.2, AC092933.3, AC092933.4, AC105399.2, AC139085.2, AF224669.3, AIRIM, AL354828.2, APC2, ARPC3P1, ASTN1, ATP5PFP1, BASP1, BRINP1, BTF3P13,
CACNA1E, CACNB3, CAMK2N2, CCDC157, CCDC177, CCDC181, CCT5P2, CDKN1C, CDKN2D, CELF5, CES5AP1, CFAP298, CFAP36, CHRNA3, CHST8, CNIH2, COX20P1, COX6A1P2, COX7B, COX7BP2, CTB-47B11.1, CTB-50L17.2, CTC-479C5.11, CTD-2158P22.4, CTD-2651B20.2,
CTD-3105H18.5, CTXN1, DCC, DDAH2, DIO3, DIRAS1, DISP2, DLG2, DLL3, DMRTA2, DPYSL4, DRAXIN, DRC5, DTX3, EIF1P5, ELAVL3, ELAVL4, EOMES, EZH2, FAM89B, FBLL1, FEZF1, FIMP1, FTH1P20, GAP43,
GDAP1L1, GDF1, GDI1, GFOD1, GJD2, GNAS, GNAZ, GNG4, GNG8, GPAA1, GPC2, GPR153, GPR162, GPR6, GSK3A, GTF2IP1, H2AZ2, H3P12, H3P36, H3P44, H3P6, HAND2, HCN3, HECW1, HES6,
HMGB1P27, HNRNPA1P40, HS6ST3, HSPE1P7, INA, INSM1, IPO5P1, ISLR2, KHDRBS3, KIAA1549, KIF5C, KLHDC8B, KLHL35, LEMD1, LHX2, LHX5, LINGO1, LRRC24, LRRC55, LRRN3, MAP1B, MAP6, METRN, MICOS10P2, MORN4,
MPP3, MRFAP1L1, MT1XP1, MTCO2P2, MTND3P25, MTND4LP1, MTRNR2L5, MYT1, NACAP8, NAT16, NAV1, NDN, NEFM, NFASC, NHLH1, NICOL1, NKTR, NPIPA3, ONECUT2, OR7E117P, OR9Q1, PCBP4, PCDHA14, PCDHB9, PHF14,
PHF21B, PNISR, PPATP1, PPDPF, PPP1R1A, PRAF2, PRKCG, PTMAP5, REEP2, RELN, RGS5, RIIAD1, RNF170, RP1-22N22.1, RP1-52D1.1, RP11-1042B17.1, RP11-112N23.1, RP11-147I11.1, RP11-163E9.2, RP11-165H4.2, RP11-195C7.3, RP11-203F10.6, RP11-220H4.6, RP11-230C9.1, RP11-275I14.2,
RP11-281J9.1, RP11-283C24.2, RP11-296O14.1, RP11-302F12.1, RP11-321C24.4, RP11-325O24.5, RP11-336N8.3, RP11-366M4.2, RP11-377K22.2, RP11-382A20.3, RP11-397E7.1, RP11-3K24.2, RP11-402J6.3, RP11-422P24.9, RP11-436J20.1, RP11-447H19.1, RP11-452K20.1, RP11-467I20.3, RP11-474D14.2, RP11-481E4.1, RP11-529H20.3, RP11-54D18.4, RP11-67P15.1, RP11-793H13.10, RP11-793K1.1,
RP11-83J16.3, RP11-8P13.1, RP11-92K2.2, RP11-98D18.7, RP3-393E18.1, RP3-445O10.1, RP4-535B20.2, RP4-631H13.5, RP4-740C4.5, RP4-758J24.4, RP4-800G7.1, RP5-878I13.1, RP5-882O7.1, RP5-930J4.5, RPL13P2, RPL17P1, RPL17P25, RPL17P37, RPL17P51, RPL21P110, RPL34P26, RPL34P34, RPL35P5, RPL36AP39, RPL37P6,
RPL38P3, RPL39P38, RPL5P14, RPL6P30, RPL7P2, RPL7P9, RPL9P2, RPS12P2, RPS15AP38, RPS23P2, RPS24P16, RPS24P17, RPS24P7, RPS27AP3, RPS2P35, RPS2P7, RPS3AP42, RPS3AP6, RPS4XP10, RPS4XP11, RPS4XP20, RSPO3, RTP1, RUSC1, SCN3B,
SCRT1, SERP2, SIX3, SLC2A11, SLIT1, SOBP, SORCS2, SPCS2P1, SPCS2P3, SPIRE2, SREK1, SSX7, ST7L, STKLD1, STMN2, STMN4, SVBP, SYT12, TBCA, TBR1, TCAF1, TENM4, TFAP4, TIMM8BP2, TMEM121B,
TMEM126A, TMEM163, TMEM169, TMEM200C, TMEM203, TMSB10P2, TRH, TTC9B, TUBA1A, TUBAP2, UBA52P7, UBE2Q2P1, UBE2QL1, UCHL1, ULK4, UNCX, WFIKKN1, YJEFN3, YTHDF2P1, ZFTA, ZNF19, ZNF292, ZNF319, ZSCAN1

Gene list: INSM2 human tf ARCHS4 coexpression
